Organism: Homo sapiens
Source: UniBind robust binding sites (part 1 of 6)
Method: ChIP-seq peaks with a well-placed motif match, within 1000 bases of a transcription start site; from most of the collection's experiments

Genes with a site, most supported first (17630):
PINK1 MIR6084 LRRC40 SRSF11 PSMA5 NEK2 NEK2-DT ENSG00000270598 ENSG00000242147 PANK1 PANK1-AS1 ZFYVE27 MYRF-AS1 ENSG00000290057 SLCO2B1 BCL9L MIR4492 USP2-AS1 DENND5B PKP2 KIF21A SCAF11 ENSG00000289046 TMT1B ENSG00000257512
TAOK3 COQ5 HNF1A ENSG00000280357 SUCLA2 SUCLA2-AS1 ZNF219 AJUBA PABPN1 CIDEB LTB4R2 SEC23A SEC23A-AS1 MIA2 MIA2-AS1 KNL1 GCHFR MAN2C1 ENSG00000260274 ETFA MVP CD2BP2 ENSG00000260219 ZNF764 IST1
ENSG00000214999 CREB3L3 TRIP10 ENSG00000196826 ZNF564 DNAJB1 PAK4 IGSF23 BABAM2 RBKS TTC31 CCDC142 LBX2 LBX2-AS1 AC005041.3 TMEM150A TMEM177 AC010976.1 UPP2-IT1 ORC2 ENSG00000183308 VIL1 KAT14 AHCY CTSA
NEURL2 LINC00112 LINC00479 Z82244.2 SETD5 CMC1 AC108673.2 COPS4 AP1AR ENSG00000260526 MGST2 SH3D19 OTULIN OTULIN-DT SELENOP LINC01843 LRRC1-DT ATXN7L1 ASAH1 ENSG00000245281 EPHX2 CCDC107 RMRP CDC14B TRIM14
DAB2IP C1orf174 LINC01134 AGMAT NR0B2 PHACTR4 PABPC4 SNORA55 C1orf210 MUTYH EPS8L3 LAMTOR5 LAMTOR5-AS1 TMCO1 ENSG00000224358 NSL1 TATDN3 MIA3 ADD3 PAOX BBOX1 MARK2 MAP3K11 ACY3 COA4
PAAF1 AQP11 FDX1 MLF2 SENP1 PFKM DNAJC22 SMAGP MDM2 TPT1 ENSG00000170919 STK24 ENSG00000224418 F10 GRTP1 RNU6-7 AL161665.2 AC005280.1 DOK4 CDK10 LINC02166 ZNF232 ZNF232-AS1 AKAP1 AC097641.2
RAB37 PCYT2 MYL12B MYL12-AS1 LINC00667 ENSG00000264575 AP001496.2 ALKBH7 GPR108 INSR AC010336.2 PRKCSH ODAD3 TECR MIR639 PGPEP1 GDF15 SNRPA ENSG00000213904 CEACAM16-AS1 ENSG00000252200 OPA3 DBP SMYD5 CCDC93
ENSG00000279227 MMADHC MMADHC-DT CSRNP3 SP5 LINC01124 PDE11A TMBIM1 RAB17 RAB17-DT AURKA CSTF1 RCAN1 HIRA CYB5R3 EDEM1 AC026202.3 XYLB B4GALT4 CHST13 GFM1 SLC26A1 UBA6 UBA6-DT HSD17B11
CDKN2AIP GOLPH3 ENSG00000272086 GIN1 PPIP5K2 DIAPH1 LARP1 BLOC1S5 BLOC1S5-TXNDC5 TDP2 ACOT13 GCLC PERP RAB32 LINC02983 TNFRSF10B TNFRSF10B-AS1 NCOA2 NUDCD1 ENY2 QNG1 PALM2AKAP2 SOWAHD CENPS CENPS-CORT
AL139424.1 UBR4 EMC1-AS1 CRYBG2 ARID1A SRSF4 RBBP4 TSLIG1 CLDN19 CMPK1 FYB2 NFIA RABGGTB SNORD45C GIPC2 KYAT3 RBMXL1 ALG14 SNX7 ENSG00000120341 ELK4 ENSG00000289057 DIP2C-AS1 DCLRE1C ANKRD26
ENSG00000289412 HNRNPF ANK3 PRXL2A BORCS7 ENSG00000270316 AL358790.1 ABLIM1 TMEM135 TREH PLEKHG6 SCN8A PRR13 ENSG00000257379 SUOX BLTP3B BLTP3B-DT PWP1 ATXN2 ATXN2-AS CAMKK2 KMT5A PARP4 ENSG00000226519 SMIM2-AS1
PROZ NRL RIN3 TSLIG3B SHF RFX7 SMAD3-AS1 ENSG00000228201 AC010333.3 ANKS4B LOC105371123 QPRT ZNF747 ZNF747-DT ENSG00000261459 DNAJA2 DNAJA2-DT CHD9NB KATNB1 MMP15 ENSG00000261227 CPHXL TMEM256 ENSG00000262481 ENSG00000288748
ENSG00000288929 ALDH3A2 PIPOX GRB7 NR1D1 TACO1 SMARCD2 MYO15B MCRIP1 GNAL AP005137.2 GAMT ENSG00000288906 MPND TIPE1 SHFL IQCN PEPD SDHAF1 ENSG00000225975 ZNF567 AC104534.1 AXL SYNGR4 TMEM143
LOC105372432 LOC137778871 TP53I3 DNMT3A HADHA HADHB GCC2 TANK ENSG00000224467 NFE2L2 AC006460.2 SPATS2L NDUFS1 EEF1B2 IDH1 ZFAND2B DGKD LZTS3 HM13-AS1 ABALON ENSG00000235214 EIF6 AL357033.3 ENSG00000288711 PPIL2
MIEF1 ACO2 ZBED4 GOLGA4 GOLGA4-AS1 AC092053.2 SHISA5 ABHD14B ACY1 GLYCTK ACOX2 ATXN7 MAGI1 FOXP1 LOC124909412 MYLK LINC00881 ENSG00000289409 EHHADH MIR5588 LIN54 ENSG00000284968 RPL34 RPL34-DT TRIM2
AC106865.2 RPS23P5 ENSG00000286970 AMACR ENSG00000289791 HMGCS1 FNIP1 ENSG00000273217 ENSG00000279584 RAD50 EIF4EBP3 CSNK1A1 TCOF1 CREBRF CANX NQO2 NQO2-AS1 SLC22A23 RREB1 ENSG00000289911 SH3BGRL2 SASH1 TMEM181 CEP43 Z94721.1
ENSG00000272980 Z94721.3 TBP ENSG00000253552 TNS3 HIPK2 TCAF1 RBM33 RBM33-DT AC009403.2 PDLIM2 ENSG00000248235 PCAT2 CHRAC1 AK3 UBE2R2 HDHD3 SLC2A8 ACAP3 MRPL20 RER1 DHRS3 ENSG00000288927 LOC124903871 CAMK2N1
ENSG00000289402 PAFAH2 ZPLD2P MACF1 TMCO2 BTBD19 PRDX1 EPS15 EPS15-AS1 NDC1 SLC35D1 ABCD3 AC118469.2 RWDD3 RWDD3-DT AMPD2 GSTM4 ANXA9 APOA2 MPC2 ACTG1P25 ENSG00000291234 AL592146.2 ENSG00000226330 C4BPB
GNG4 NID1 AL513303.1 GDI2 AL596094.1 AL390294.1 CACNB2 KIAA1217 ENKUR HSPA8P3 NRBF2 AIFM2 PCGF5 SHTN1 AC023283.1 TACC2 PRAP1 ZNF214 NLRP14 DDB1 ESRRA AP001107.3 ENSG00000289560 TSKU CCDC90B
ENSG00000255234 BIRC2 ENSG00000288833 APOC3 RBP5 SLC2A14 ENSG00000290484 EPS8 ENSG00000242314 FGD4 LOC124900322 HDAC7 KRT8 SOAT2 RDH5 DNAJC14 TMEM198B MYO1A YEATS4 CRADD ACACB PPTC7 N4BP2L1 F7 RNF31
PSME2 ENSG00000259529 HEATR5A-DT SSTR1 LOC105370460 PYGL FLVCR2 AL049839.3 ENSG00000258404 AC051619.8 SPPL2A MAPK6 LINC03065 ZFAND6 AC012409.1 ENSG00000261054 LINS1 ASB7 WDR90 GFER ECI1 IL32 CDIP1 CPPED1 OSGIN1
TM4SF5 ENSG00000230647 DRG2 MAP2K3 ENSG00000273171 ERBB2 STAT5B PNPO ENSG00000234494 ANKRD40CL ENSG00000280028 AC087289.5 SEPTIN9 RMP24 ENSG00000278986 CIRBP UQCR11 ENSG00000267059 TJP3 MIR7-3HG MIR7-3 CAMSAP3 CERS4 PALM3 MIR3189
FBXO17 ERF ENSG00000279407 MIR3190 MIR3191 LAPTM4A APOB HAAO ENSG00000288886 LINC01126 SOCS5 ENSG00000222005 PUS10 PEX13 PCBP1-AS1 TIMCC AC022201.2 VAMP5 KDM3A ENSG00000237753 SLC40A1 AKAP19 NAB1 FTCDNL1 CTDSP1
USP37 CNOT9 CYP27A1 SDCBP2 KIF16B LOC105372564 FRG1CP ENSG00000291100 TTI1 RPRD1B ZHX3 SCAF4 DONSON LOC124905013 SLC25A1 NIPSNAP1 RFPL2 SUN2 SCO2 EGOT CAMK1 KLHL25P1 CMTM6 CSRNP1 PLXNB1
AMT TWF2-DT TWF2 SCAANT1 ENSG00000240766 HGD UMPS ENSG00000288713 PLSCR1 ENSG00000230457 EIF4G1 MAP3K13 LINC02028 ENSG00000245468 PI4K2B AC098680.2 N4BP2 ZNF827 RPS3A PSME2P3 FCHO2 ENSG00000272081 ENC1 AC008592.2 CHD1
LOC100289230 WDR36 AC008572.1 DMXL1 ENSG00000249494 CBY3 FOXQ1 ALDH5A1 KLC4 TMEM14A LINC01564 DST ENSG00000218617 LINC02542 SYNCRIP UFL1 ENSG00000233797 MROCKI SMLR1 IFNGR1 SOD2 AC006483.2 PHF14 CRPPA MRPS24
UPP1 ENSG00000282381 TMEM120A CCDC146 ENSG00000214439 ENSG00000291121 HBP1 CTSB DLC1 RHOBTB2 KAT6A RBIS SLC45A4 KANK1 HRCT1 FKBP15 SLC31A1 RGS3 CRAT PTPA SURF4 ENTPD8 EHMT1 MIR325HG KCNAB2
EIF2S3P1 MIIP AC254633.1 CROCCP2 ECE1 RAP1GAP GALE AL357500.1 AC099565.1 SMIM12 FOXJ3 SCP2 KANK4 BCAR3 SORT1 LRIG2 LRIG2-DT VANGL1 SELENBP1 S100A16 ATP1B1 SLC19A2 Z99572.1 RABGAP1L-AS1 RALGPS2
RGL1 ARPC5 AC103925.1 PPP1R12B GOLT1A SLC30A1 CDC42BPA AGT AL161640.2 SH3BP5L MIR3124 MIR1915 MLLT10 ARHGAP12 ENSG00000217094 ZNF487 GDF10 JMJD1C ENSG00000235645 PLA2G12B SEC24C LOC124902453 POLR3A LINC00857 SFRP5
ENTPD7 AL133353.1 ABCC2 DNMBP-AS1 SEMA4G AL391425.1 DEAF1 EPS8L2 SF3B2 YIF1A SPTBN2 LINC02747 C11orf52 TTC12 TTC12-DT APOA4 DPAGT1 PRDM10 PRDM10-DT AC073651.1 MYG1 SLC39A5 LRP1-AS NUP107 LOC100507250
C12orf76 WSB2 PEBP1 DNAJC15 UGGT2 SLC7A7 LRP10 DCAF11 GMPR2 NEDD8 NEDD8-MDP1 HEATR5A SRP54 KLHL28 TOGARAM1 AL163953.1 COQ6 FAM161B ENSG00000275161 EXOC3L4 CEP170B MIR4310 TMEM87A GANC MAPK6-DT
AC025271.3 MYO1E SMAD3 NPTN PTPN9 SLC28A1 FES CHD2 MIR3175 NR2F2 AC118658.1 AC015660.2 AC109449.1 LINC02128 CNOT1 NFATC3 ENSG00000260156 CRK CLUH GLTPD2 SENP3 TRAF4 MIR6779 PGAP3 WNK4
BRCA1 NBR2 BRIP1 ERLN GALK1 ENSG00000185168 TYMS ENSG00000176912 PTPRM LOC124904242 ENSG00000265758 ENSG00000289867 CCDC68 POLRMT RPS15 AC012615.4 PEX11G SNAPC2 FBXL12 LOC124900430 CYP4F3 MAST3 SLC25A42 LINC02965 ZNF146
ZNF565 ETFB PPP1R12C AC010327.8 TMEM86B GALM SOS1 EPCAM VPS54 AC012370.1 EMX1 AC017002.6 HNMT ARL5A IFIH1 GCA FASTKD1 PPIG AC079305.1 HSPE1 HSPD1 HSPE1-MOB4 CFLAR STK11IP CRLS1
RRBP1 TTLL9 DUSP15 PXMP4 BLCAP ENSG00000215467 PKIG DNTTIP1 WFDC3 ACOT8 ZSWIM3 ZSWIM1 ENSG00000237945 TRAPPC10 RSPH14 OSBP2 APOL6 ENSG00000288778 CARD10 LGALS1 ENSG00000228620 ENSG00000286144 POLDIP3 Z93241.1 RNU12
TTC38 LOC124906209 CIDEC AC090953.2 RNU6-1301P CTNNB1 PARP3 BAP1 PHF7 FRMD4B PROS1 TOMM70 LNP1 TIMMDC1 ENSG00000272662 COX17 NUDT16-DT NUDT16 GPR171 AADACP1 DVL3 IGF2BP2-AS1 ENSG00000231770 SLC2A9-AS1 SEPSECS
ENSG00000281501 PRKG2-AS1 ENOPH1 HNRNPDL WDFY3 WDFY3-AS2 ETNPPL ENSG00000251526 ENSG00000290022 ZFR PDE4D NR2F1 PJA2 ENSG00000253445 GMNN H4C3 H4C8 ENSG00000289447 BRPF3 ENSG00000246982 VEGFA ENSG00000271793 ENSG00000237494 SHPRH IYD
DCPH1 RMND1 ACAT2 SOD2-OT1 CYCS BAZ1B ENSG00000231170 AGFG2 TMEM140 TMEM139 LOC389602 TCIM AC084082.1 SGK3 IL7 ENSG00000285744 SLC10A5 PLEC SHARPIN MAF1 GPT ACO1 ABHD17B C9orf85 SECISBP2
NINJ1 GOLGA2 SWI5 ENSG00000204055 SETX FBXW5 C8G TUBB4B ENSG00000255585 EBP ENSG00000286268 RN7SL648P SLC25A5 ZDHHC9 NADK MFN2 AL096840.2 TMEM82 ENSG00000186301 HMGCL ENSG00000290006 BSDC1 CLSPN STK40 LOC100128362
AL391730.2 MMACHC CCDC163 KLHL27 ENSG00000264834 HS2ST1 CDC14A HIPK1 HIPK1-AS1 PDZK1 LYSMD1 LMNA MEX3A COPA NCSTN NR1I3 FAM78B LOC101928565 CRYZL2P-SEC16B ENSG00000228918 LAD1 AC119427.1 CSRP1 ELF3 ENSG00000234678
AL356310.1 LINC01348 COX20 BX323046.2 TASOR2 THNSL1 DNAJC9 DNAJC9-AS1 USP54 TMEM254 ENSG00000230091 FRAT2 ENSG00000225850 GBF1 AS3MT ENSG00000289972 RNU6-728P FANCF CCDC34 F2 NR1H3 VWCE TAF6L AP001160.2 AP005273.1
SLC25A45 MRPL11 TCIRG1 KRTAP5-7 STARD10 MRPL48 INTS4 ENSG00000281655 AP001781.1 LNC-RHL1 JAML MIR100HG TMEM218 ENSG00000289631 SLC6A12 CD9 IFFO1 PYROXD1 TAMALIN ENSG00000241146 AC068888.2 MYG1-AS1 RPL41 NAB2 INHBC
INHBE MIRLET7IHG MIR7844 LINC02985 SNRNP35 CCDC92 ZNF664 ENSG00000274874 LINC02418 AC055717.2 LCP1 WDFY2 LMO7 DHRS1 NOP9 AL161663.2 FERMT2 TOMM20L ENSG00000258658 PTGR2 ENSG00000258653 AMN AL132712.1 AKT1 DPH6
DPH6-DT SLC30A4 ENSG00000179362 RNU6-90P SNUPN PDE8A RNU7-195P ANPEP TTLL13 ENSG00000261147 NGRN MIR3176 ENSG00000228146 ABAT ENSG00000140650 SLC5A11 SULT1A2 PYCARD-AS1 LOC105371240 AC092140.1 MT1F MAF MIR7854 ANKRD11 ENSG00000262445
TRPV3 MIR6864 MIR6865 MYH10 ENSG00000225442 SLC47A1 DHRS7B VTN AC015917.2 SSH2 Y_RNA AC079336.1 GPATCH8 NMT1 NFE2L1 NFE2L1-DT AKAP1-DT MTMR4 PRKAR1A FADS6 C1QTNF1-AS1 MIR3976HG SBNO2 FEM1A AC005523.1
ZNF441 LYL1 ASF1B ADGRL1-AS1 DDA1 ZNF682 C19orf12 ENSG00000289030 AC008738.2 HPN RBM42 PRODH2 C19orf33 ACTMAP ZNF223 ENSG00000267282 TOMM40 ASPDH ISOC2 ZNF787 ZNF548 ENSG00000269533 RRM2 SDC1 GDF7
FOSL2 DHX57 MORN2 AC093732.1 ENSG00000234690 USP34 USP34-DT ENSG00000213486 FAHD2A STARD7 ENSG00000204685 FHL2 ENSG00000271284 ZC3H6 LIMS2 ENSG00000229143 DLX2-DT ATP5MC3 AGPS AGPS-DT PDE1A ENSG00000226242 TYW5 MAIP1 AOX1
CFLAR-AS1 FZD5 CRYGC PNKD MIR375 CFAP65-AS1 DNPEP GMPPA AC053503.5 NGEF LOC101928881 GPR35 SRXN1 ZNF343 ENSG00000256566 PANK2 ENSG00000229539 SMOX ENSG00000289875 AL356652.1 LPIN3 RNU6-563P CSE1L CSE1L-DT LAMA5-AS1
OGFR OGFR-AS1 ZNF512B ENSG00000159216 COMT HPS4 ZMAT5 ENSG00000213888 LGALS2 PRR5 MOV10L1 SSUH2 OGG1 XPC LSM3 ENSG00000272554 CCR1 CCDC71 RNF123 HYAL2 SPCS1 AC114401.1 LINC00870 ALDH1L1 CPNE4
MSL2 SIAH2 ENSG00000289005 ETV5 MASP1 LOC101929130 BDH1 DOK7 ENSG00000289849 ADGRA3 AC093607.1 UGDH UGDH-AS1 LOC100419572 ARLN AFG2A NUDT6 LOC101927259 ENSG00000240992 PDGFC ENSG00000250622 ETFDH C4orf46 AC019193.2 AC099343.2
DAP DAP-DT PRLR NADK2 MRPS30 MRPS30-DT TILRLS ARSB MSH3 DHFR SLCO4C1 STARD4 STARD4-AS1 ENSG00000250678 LEAP2 PRELID2 ENSG00000270243 FGFR4 HNRNPH1 ENSG00000272277 AL008729.2 ATXN1 ENSG00000229931 ENSG00000289863 GRM4
ANKS1A TEAD3 AL109615.4 MANEA MANEA-DT LOC105377940 LINC01013 AL121970.1 ENSG00000220412 VTA1 NMBR LTV1 ZC3H12D ENSG00000288520 PSMB1 USP42 C1GALT1 LSM5 DDX56 HUS1 DDC CHCHD2 ABCB4 PON2 SLC25A13
TFR2 MOGAT3 IFRD1 CYREN AC083862.3 LUC7L2 FMC1 FMC1-LUC7L2 GSTK1 REPIN1 MTUS1 MTUS1-DT NAT1 SCARA5 INTS9 HMBOX1 ASH2L AC062004.1 CPQ RNF19A PHF20L1 ZNF696 ENSG00000272172 IL11RA TMEM8B
HINT2 PTGR1 RABEPK NTMT1 PHF8 IL13RA1 FAAP20 TPRG1L AL513320.1 ACOT7 PLEKHG5 KIF1B AGTRAP MICOS10 ENSG00000158747 MICOS10-DT ENSG00000270136 SH2D5 AL663074.1 CEP85 RPS6KA1 ATP5IF1 ENSG00000290123 PEF1 ENSG00000235790
AC114488.3 POMGNT1 SLC5A9 LINC01767 TTLL7-IT1 ENSG00000225446 LINC02609 GNAT2 SLC16A4 BOLA1 ENSG00000163156 ADAR SHC1 CKS1B ENSG00000289103 ARHGEF2 BCAN-AS2 UAP1 SRP14P4 SERPINC1 MROH3P TMEM9 RNPEP ENSG00000288925 CD46
C1orf115 MTARC1 ENSG00000286231 EPHX1 RN7SKP276 LNCATV COMMD3 COMMD3-BMI1 MSRB2 ENSG00000286924 PDSS1 SELENOOLP ENSG00000279212 RNA5SP308 ENSG00000288874 NCOA4 CISD1 PPA1 DNAJB12 AL583852.1 IFIT3 AL358613.2 ENSG00000232805 SLC25A28 ENSG00000260475
SCD ENSG00000231188 OGA KCNIP2-AS1 TCF7L2 EIF3A ENSG00000289126 CLRN3 ART5 STIM1 STIM1-AS1 MIR4687 OLFML1 RPL23AP65 HPS5 GTF2H1 DCDC1 C11orf91 SLC1A2 ALKBH3-AS1 AC087521.3 PEX16 SLC22A9 MIR194-2HG LTBP3
NUDT8 ENSG00000289908 CHKA ENSG00000255236 KCNE3 RNF169 CLNS1A YAP1 APOA1 LOC105369595 WNT5B AC009509.2 AC068987.2 TMDD1 ENSG00000278400 NR2C1 LINC02410 GAS2L3 RNU7-94P DAO AC084876.1 AC079384.2 AC004263.2 HPD ABCB9
RILPL2 ENSG00000279650 AL160035.1 RFC3 EPSTI1 ATP7B AL353660.1 CLYBL TEX30 ATP11A ENSG00000274922 AL356740.3 NDRG2 STXBP6 ENSG00000258474 AL121790.2 MGAT2 ARF6 ENSG00000214900 MAP4K5 ATL1 LINC00216 ACTN1 PSEN1 ACYP1
DGLUCY ENSG00000258620 LOC124903387 SIVA1 KATNBL1 ZNF770 ENSG00000259409 ENSG00000259709 ARPP19 SPG21 SLC51B ENSG00000245750 RNU6-745P ADPGK ENSG00000260235 IMP3 AC105020.6 FBXO22 AC090181.2 CTSH ISG20 GDPGP1 CIB1 ENSG00000284626 LOC124903567
IFT38 ENSG00000263237 COG7 LOC124903667 STX4 ABCC11 NKD1 KIFC3 ENSG00000260851 LCAT CYB5B DDX19B ENSG00000260537 PMFBP1 GLG1 ENSG00000287351 MC1R AC005696.1 GGT6 ENSG00000280254 ASGR2 DLG4 ACADVL ALOXE3 AC002553.1
AC115989.1 AC023389.1 ENSG00000214546 GSDMB ORMDL3 AOC4P HEXIM2-AS2 ENSG00000262879 ENSG00000250282 XYLT2 AC005920.4 PPM1D ENSG00000237854 LOC124904048 ENSG00000291214 TMEM94 TK1 AFMID USP36 ENSG00000280248 SLC38A10 TGIF1 ESCO1 ZNF24 ELP2
SLC39A6 ENSG00000288917 SETBP1 AC064801.1 KDSR KDSR-DT CYB5A AC090398.2 CDC34 PTBP1 TMEM259 FUT6 ZNF358 NFILZ GCDH YJU2B ENSG00000268564 PGLYRP2 TM6SF2 ENSG00000267629 AC008738.6 ENSG00000266973 ARHGAP35 AC026803.2 AC008750.5
ZNF28 ZNF468 ZNF837 SLC27A5 SH3YL1 TRAPPC12 AC108488.1 ENSG00000223734 GTF3C2 GTF3C2-AS2 EML6 SERTAD2 RTKN AC104135.1 AC062037.3 FABP1 ENSG00000288734 CHCHD5 DBI C2orf76 MYO7B CCNT2 ENSG00000224043 FIGN LRP2
MIR4437 ENSG00000289389 PGAP1 CARF WDR12 ENSG00000233143 AC114803.1 IRS1 AC010735.2 SLC19A3 TRIP12 FBXO36 EFHD1 MAB21L4 ENSG00000289183 CFAP61 CRNKL1 ASXL1 NECAB3 AL121906.1 CHMP4B ZNF341-AS1 ENSG00000289895 AL161937.1 ENSG00000287886
PRELID3B LOC105372705 UCKL1 ENSG00000156273 ENSG00000289445 AC016026.2 SUSD2 UQCR10 PATZ1 MYH9 BAIAP2L2 PHF5A NDUFA6 NDUFA6-DT AL021878.2 LOC124905134 ENSG00000272410 NUP210 EAF1 METTL6 ANKRD28 WDR48 SCN11A SS18L2 CYP8B1
C3orf86P RPS27P30 MST1 MON1A GNAI2 SEMA3B RRP9 RPP14 HTD2 PTPRG ENSG00000270562 TBC1D23 PHLDB2 AC117509.1 CD86 ALDH1L1-AS2 COPB2 COPB2-DT TFDP2 CCNL1 IQCJ-SCHIP1 LINC02068 IGF2BP2 NMRAL2P AHSG
BCL6 ENSG00000289331 ENSG00000290021 AC092941.2 SLC2A9 NFXL1 FAM47E ANTXR2 CFAP299 HERC5 PDLIM5 MTTP SLC9B2 USP38 PRMT9 PPID AC106872.9 TRIO PELO ITGA1 SMIM15 ENSG00000251279 DIMT1 ENSG00000251680 RAPGEF6
TMCO6 SPRY4 ENSG00000286331 SLC36A1 ERGIC1 BOD1 SFXN1 HMGB3P22 SERPINB1 BPHL RPS25P7 GCNT2 TMEM14C SIRT5 KIF13A ZSCAN16 CLIC1 SKIC2 NELFE AGPAT1 CDKN1A RN7SL403P SLC22A7 SLC17A5 DOP1A
SNX14 SESN1 CEP57L1 AKAP7 AIG1 ENSG00000236591 RNU6-813P CCR6 UNC93A LINC00574 ENSG00000290835 ARL4A ENSG00000286478 ENSG00000235669 VOPP1 RABGEF1P1 AUTS2 MAGI2-AS3 AC003991.1 BHLHA15 ZNF394 ZKSCAN5 LOC105375423 ZKSCAN1 EPO
UFSP1 ENSG00000236848 AASS ENSG00000234418 CNPY1 ENSG00000279852 PRAG1 GATA4 NPM2 DCTN6 DCTN6-DT TTI2 SNORD13 AC124067.4 RNU6-323P SNTG1 ENSG00000289095 VCPIP1 C8orf44-SGK3 E2F5 DECR1 ENSG00000275386 AC016405.2 DERL1 AC068228.3
ZHX1 NDRG1 ENSG00000253196 TOP1MT GSDMD LOC100310756 SACK1H IQANK1 MIR4664 RCL1 GBA2 RGP1 TRPM3 ZFAND5 ENSG00000288865 ISCA1 AL807757.2 SLC35D2 ENSG00000277828 TEX48 GFI1B SARDH BRD3OS TMEM250 TPRN
SLC34A3 STPG3-AS1 MAOB WDR13 SLC35A2 PFKFB1 ZMAT1 AL035427.1 LINC01285 MTM1 CDK11A ENSG00000227775 ZBTB48 MASP2 ENSG00000276470 STX12 AL020997.2 KHDRBS1 MIR6732 ENSG00000230953 ECHDC2 CPT2 FAM151A C8A AC092807.3
LOC105378831 ENSG00000235308 GCLM SLC35A3 AC118553.1 ENSG00000283761 EEIG2 MOV10 LIX1L-AS1 RBM8A ENSG00000280778 ENSG00000289565 MRPS21 ENSG00000203804 PMVK AL451085.1 AL590666.4 PBX1-AS1 AL356441.1 RABGAP1L RABGAP1L-DT TNR XPR1 LINC00272 GS1-204I12.4
SOX13 CDK18 RNU5A-8P DTL INTS7 ABCB10 AL355303.1 AL355870.1 ARL5B ARHGAP21 RASSF4 LOC105378305 LOC102724768 AL133551.1 TET1 TYSND1 PLAU TSPAN14 GLUD1 AL139124.1 SFXN3 ARMH3 TRIM8 STN1 SMC3
ACSL5 CCDC186 MIR2110 ADGRA1 CYP2E1 TOLLIP SLC67A1 SLC67A1-AS APBB1 WEE1 PLEKHA7 ENSG00000290957 AC068205.2 MDK ZNF408 ARHGAP1 MTCH2 PTGDR2 VPS37C FADS2 MIR192 MIR194-2 ATG2A GPHA2 BATF2
VPS51 PCNX3 CNIH2 ENSG00000245156 ALDH3B1 CCND1 SHANK2 AP002761.2 MOGAT2 TAF1D BKGD ENSG00000284057 MAML2 DIXDC1 PTS HYLS1 ENSG00000254842 CCDC77 FERRY3 RAD51AP1 C1RL-AS1 C1RL CLSTN3 DUSP16 ATF7IP
REP15 ENSG00000256372 CPNE8 GXYLT1 ENSG00000258074 AAAS BAZ2A AC025165.4 TBC1D30 GNS ENSG00000288591 ENSG00000289595 CAPS2 RASSF9 SNRPF SNRPF-DT CHPT1 ENSG00000279925 OAS1 OGFOD2 ENSG00000256028 TMED2 ENSG00000247373 ENSG00000279071 ENSG00000233780
LINC00543 N4BP2L2 AKAP11 SNORA31B ALG11 UTP14C SPRY2 GPR18 MCF2L AL161668.4 FITM1 SPTSSA RPL36AL AL352979.4 LRRC9 AL133299.1 SNAPC1 HSPA2 HSPA2-AS1 MIR4708 RBM25 ENSG00000133961 ACOT2 ZC2HC1C KCNK10
DICER1 DICER1-AS1 MOK LINC02280 GPR132 MTA1 MTA1-DT AVEN LINC01852 CTDSPL2 ENSG00000259595 TRPM7 LOC128092252 AC023906.3 LOC107983981 ENSG00000259353 ENSG00000259738 PARP16 SNORA24B RAB11A MAP2K1 MIR629 TMEM202 CD276 ISL2
ENSG00000259699 ENSG00000258527 LYSMD4 TPSG1 PAQR4 ENSG00000262801 PALB2 DCTN5 ENSG00000291188 SMG1P5 ENSG00000273724 ARMC5 AC074050.2 CLUHP3 ENSG00000261047 CES2 PHAF1 CMTR2 LOC102723786 AC009087.1 AC099508.2 CA5A LOC128462377 VPS9D1 ZNF276
MED31 C17orf100 ASGR1 DVL2 ELP5 CTDNEP1 CD68 SHBG WSB1 MIR4522 PHF12 RASL10B MSL1 P3H4 FKBP10 CNTNAP1 CCR10 EZH1 NAGS DCAKD MIR6784 ENSG00000251461 AC027801.1 AC021491.4 MIR8059
AC007638.1 AC007114.2 AC005828.4 TEX2 ENSG00000266501 SLC16A5 ACOX1 TEN1 TEN1-CDK3 AC111182.2 SYNGR2 ENPP7 TBC1D16 LOC124904072 AC120024.1 AC127496.6 LMTK1 AC110285.5 DUS1L SLC16A3 MIR6787 SECTM1 YES1 SETBP1-DT SMAD7
TXNL1 WDR7 LINC01909 MADCAM1 ENSG00000279488 RAVER1 PRKACA HACL2 CYP4F12 CYP4F11 MPV17L2 PDE4C MIR3188 LSM14A LSR ZNF529 ZNF529-AS1 MIR641 ZNF230 ZNF230-DT APOC2 ENSG00000267348 PPP1R37 BBC3 SULT2A1
FUT2 ZNF600 ZNF813 ENSG00000279063 ZNF552 RPS7 LOC124907726 ENSG00000236790 U91324.1 HPCAL1 ROCK2 ENSG00000230952 GREB1 LDAH SELENOI ADGRF3 MAP4K3 MAP4K3-DT ZFP36L2 AC073283.1 AC092839.2 FANCL AC007250.1 TMEM17 ENSG00000284932
SFXN5 GGCX VAMP8 LSP1P4 TMEM127 ENSG00000281162 ENSG00000289167 IL18R1 LIMS1 IL1RN AC073257.1 TSN KYNU ENSG00000289474 ARL6IP6 PRPF40A ENSG00000213160 DCAF17 METTL8 AC078883.2 RNU6-1290P ENSG00000237655 SESTD1 AC007383.3 ACADL
CCL20 NRSN2 NRSN2-AS1 MRPS26 SNAP25-AS1 RBBP9 RNA5SP477 HM13-IT1 GSS MYH7B DLGAP4 AL034422.1 LOC100131496 LINC01270 CASS4 PCK1 C2CD2 AGPAT3 ENSG00000289546 COL18A1-AS2 MIR4761 SERPIND1 IGLVV-66 ENSG00000275361 CRYBB2P1
LIF MPST TMPRSS6 MCHR1 TOB2 ENSG00000289841 FBLN1 PIM3 TYMP LRRFIP2 ENSG00000290046 ACVR2B-AS1 ZNF852 HYAL3 NAA80 ENSG00000241622 NIT2 ALCAM NR1I2 HACD2 ENSG00000239523 KALRN UROC1 HMCES AC137695.3
ENSG00000243832 MME NCEH1 AC108667.2 POLR2H THPO ENSG00000289500 CPN2 DLG1 DLG1-AS1 HTT HTT-AS ACOX3 TRMT44 RNA5SP155 RBM47 CNGA1 NIPAL1 PAICS CXCL2 ENSG00000289241 FAM47E-STBD1 ENSG00000250103 SNHG8 SNORA24
TBC1D9-AS1 OTUD4 DCHS2 FGA RNY4P17 ACSL1 SORBS2 MRPL36 NDUFS6 MTRR FASTKD3 ENSG00000188850 ANKRD55 LOC101928505 ERBIN FAM169A AC008434.1 ADGRV1 ELL2 AC104123.1 ALDH7A1 PRRC1 ISOC1 NPY6R ANKHD1
ANKHD1-EIF4EBP3 FBXO38 ENSG00000249669 SAP30L SAP30L-AS1 MGAT1 ENSG00000280161 SERPINB6 RIPK1 NEDD9 LOC101928253 NOL7 ENSG00000261071 MCUR1 ENSG00000289368 ENSG00000282804 ZSCAN26 ENSG00000276302 ATAT1 VARS2 APOM BRD2 AL645941.1 PHF1 SMIM29
SMIM29-AS1 DINOL ENSG00000124593 FRS3 PRICKLE4 USP49 ENSG00000231113 IBTK ANKRD6 ENSG00000237027 MICAL1 ENSG00000286691 HS3ST5 PKIB NCOA7 L3MBTL3 ENPP3 MTFR2 PLAGL1 ENSG00000233044 DYNLT1 WTAP TCP1 MRPL18 AFDN
PRKAR1B-AS1 ADAP1 AC102953.2 LOC105375170 CHN2 AC083864.1 ENSG00000290065 ENSG00000290107 LOC100996437 POM121 BCL7B CLDN4 RUNDC3B TECPR1 BRI3 ZNF789 CLDN15 CCDC71L LOC128031837 ENSG00000288640 POT1 ENSG00000224897 AC083870.1 EPHA1 ATP6V0E2
ACTR3C LRRC61 ENSG00000188707 ABCF2 ABCF2-H2BK1 SHH LMBR1 ENSG00000233038 CLDN23 FDFT1 ENSG00000253257 MICU3 ENSG00000289225 FGL1 DMTN MIR3148 RN7SL709P AC104051.1 PEX2 ENSG00000288756 LOC124901966 NDUFAF6 ENSG00000253415 COX6C AC105328.1
AL354707.1 FXN RFK ZFP37 RPL35 ENSG00000232630 SLC25A25 RNF208 ARSF VEGFD PCYT1B RGN UXT UXT-AS1 GPKOW OGT SERPINA7 RIPPLY1 RNY3P16 SLC25A5-AS1 XPNPEP2 ENSG00000225046 MBNL3 LOC105373347 SCNN1D
PRKCZ PRKCZ-DT ARHGEF16 H6PD LZIC NMNAT1 AL357140.2 KIAA2013 PRDM2 TMEM51 TMEM51-AS1 ZBTB40 CLIC4 RHCE MACO1 MTFR1L AL020996.1 PAQR7 TAF12 LINC01778 NHSL3 SF3A3 PPIH TMEM53 ARMH1
DYNLT4 ENSG00000290041 UROD HECTD3 OSBPL9 ENSG00000233203 PCSK9 C8B RNU6-1102P ARHGAP29-AS1 LRIF1 AL360270.3 ADAMTSL4 MIR4257 ARNT MINDY1 SEMA6C ENSG00000289288 ZNF687 ZNF687-AS1 EFNA1 ARHGEF2-AS1 TSACC CCT3 MIR9-1HG
DCAF8 DCAF6 TIPRL PRDX6-AS1 PRDX6 NIBAN1 C1orf53 NR5A2 LGR6 PPP1R15B ENSG00000288934 LEMD1 RCOR3 ENSG00000235182 KCTD3 LYPLAL1 LYPLAL1-DT SLC30A10 ACBD3 GALNT2 LINC01132 ARID4B GGPS1 TBCE LGALS8
RPL23AP20 MANCR HACD1 AL590068.1 CUL2 A1CF NODAL DDIT4 DDIT4-AS1 MICU1 STAMBPL1 EXOC6 PAWRP1 PIK3AP1 R3HCC1L HPS1 HPS1-AS1 ENSG00000289758 CPN1 FBXL15 ENSG00000272933 TRUB1 WDR11 WDR11-DT OAT
MGMT INPP5A TOLLIP-DT AC124276.1 AC013549.3 ACP2 RAPSN CTNND1 FAM111B ENSG00000289635 TKFC TUT1 ENSG00000255508 GANAB MIR4690 AP001107.2 LRFN4 SYT12 KMT5B P2RY2 LOC124902709 MSANTD4 C11orf65 BACE1 UBE4A
SORL1-AS1 HEPACAM GLB1L2 KDM5A SCNN1A AC018653.3 EMP1 AC087239.1 ENSG00000289928 ENSG00000257718 PRICKLE1 PLEKHA8P1 ANO6 AC025031.4 CCNT1 TMBIM6 SLC11A2 AC025259.1 COQ10A STAT6 GLI1 MARCHF9 CTDSP2 AC048341.2 PPM1H
ENSG00000256678 LGR5 FAABTP DUSP6 SOCS2 AC073655.1 NUAK1 RNA5SP373 ALDH2 ENSG00000257359 HNF1A-AS1 P2RX7 LINC00939 LINC02826 ZDHHC20 KATNAL1 HMGB1 NUFIP1 GPALPP1 TDRD3 ERCC5 LIG4 ING1 PARP2 AL355075.4
RPPH1 RNASE2 AP4S1 TTC6 CGRRF1 PSMA3 ALDH6A1 ABCD4 ENSG00000278342 YY1 LINC02323 ENSG00000175779 THBS1 MAPDA LCMT2 RN7SL494P AP4E1 ENSG00000273674 NEDD4 ENSG00000240163 SMAD6 AC009269.5 UACA PRMT2IP MESD
EFL1 SAXO2 ARPIN ARPIN-AP3S2 RN7SL363P ENSG00000259579 DECR2 NTN3 ACSM1 METTL9 UQCRC2 AC092119.2 POLR3E USP31 CDIPT TBX6 DCTPP1 SRCAP SRCAP-AS1 LOC124903770 MT1A CX3CL1 RNU6-20P CDH16 HPR
AC009075.1 RNU6-237P WWOX-AS2 AC025280.2 SNAI3 RAP1GAP2 ASPA AC118754.2 MED11 ENO3 KDM6B ENSG00000279174 PER1 MED9 SHMT1 NOS2 TMEM98 RFFL CCL16 ENSG00000275688 CCL15 LRRC3C AC090844.2 ENSG00000279775 SMARCE1
AC073508.3 G6PC1 RPL27 ETV4 TMEM101 ATXN7L3 HEXIM1 AC142472.1 WNT3 AC006487.2 FAM117A CUEDC1 ENSG00000264630 KPNA2 RPL38 CASKIN2 TSEN54 LOC105274304 CHMP6 AC127496.2 MIR1250 PVALEF MIR4317 IMPA2 AC011731.1
IER3IP1 ENSG00000267228 ENSG00000266997 AC027097.2 ENSG00000266256 MISP ENSG00000267736 EFNA2 SPPL2B LSM7 TIMM13 MIR4999 AC020931.1 MRPL4 AC114271.1 ZNF844 ZNF443 ENSG00000268870 HOOK2 ENSG00000273654 ZNF101 SLC7A9 WDR62 COQ8B ITPKC
RPS19 ZNF575 PPP1R13L ACP4 ZNF816 ZNF816-ZNF321P LENG9 ZNF784 ZBTB45 RPL23AP79 ENSG00000236008 ADAM17 ENSG00000271855 GRHL1 HS1BP3-IT1 AC012506.2 ZNF513 AC104695.4 SLC3A1 RN7SKP119 MSH6 B3GNT2 AAK1 TIA1 DUSP11
LINC01291 TACR1-AS1 IMMT AC009309.1 KANSL3 RNU7-96P RNF149 MIR5696 LOC124906194 TMEM37 LINC01101 PROC ACVR2A AC016737.2 ENSG00000213946 ENSG00000227946 BARD1 SNHG31 LOC102724849 RNA5SP121 PTMA UGT1A11P ESPNL AC114730.1 NEU4
OXT CST5 BPIFB2 SCAND1 TLDC2 RBL1 AL136172.1 DHX35 ENSG00000261431 AL023803.3 SDC4 PCIF1 AL162458.1 RNF114 BCAS1 PTK6 SLC2A4RG ENSG00000268858 CXADR CHODL ATP5PF GABPA RNU6-992P TSPEAR-AS1 ITGB2
MRPL40 TRMT2A RANBP1 AIFM3 IGLV10-54 GUCD1 KIAA1671 SRRD LOC105372990 IL2RB GGA1 CBX7 ATF4 TEF PACSIN2 ENSG00000144455 PPARG TGFBR2 CMTM7 SEC22C ENSG00000289558 KIF9 KLHL18 CDC25A SLC25A20
LAMB2 PCBP4 ITIH3 ADGRG7 RNU6-1236P RABL3 GTF2E1 MIX23 PIK3CB RBP2 SERP1 DNAJB11 TBCCD1 ENSG00000197099 AC022498.1 ENSG00000225742 RNF4 BOD1L1 MIR5091 ZBED11 ENSG00000288606 QDPR SEL1L3 KLHL5 LRRC66
CEP135 UTP3 STBD1 ENSG00000289515 NUDT9 RPL31P24 PYURF PIGY PIGY-DT HERC3 TIGD2 ADH4 ENSG00000248740 CXXC4 AC004069.1 AIMP1 CFI ENSG00000285330 FAT4 SCLT1 C4orf33 ELMOD2 TMEM154 IRF2 SLC25A4
F11 BRD9 TRIP13 TTC23L TTC23L-AS1 NDUFS4 ANKRD55-AS1 MAST4 AK6 RAD17 TAF9 RPL27AP5 CCNH ENSG00000285190 YTHDC2 SEMA6A LMNB1 LMNB1-DT AC005355.1 PCBD2 ENSG00000279799 CTNNA1 ENSG00000283155 LARS1 GPX3
BNIP1 ENSG00000253172 CDHR2 AC022413.2 ENSG00000230438 AL031123.5 AL031767.1 TRIM27 POLR1H POLR1HASP ENSG00000278773 TRIM15 CSNK2B GPANK1 MSH5 MSH5-SAPCD1 LSM2 RNF5 ENSG00000289975 HCG25 TAF11 BYSL MED20 ENSG00000288721 DNPH1
CLIC5 MEP1A LOC100505985 MTO1 EEF1A1 LINC02535 AFG1L HEY2-AS1 HEY2 ARHGAP18 SLC18B1 ENSG00000288714 PEX3 ADAT2 FUCA2 EPM2A AL023806.1 FBXO30 EPM2A-DT AL138916.2 MTHFD1L AL139330.1 LOC124901447 SLC22A3 PACRG
PRKN RN7SKP130 AGMO AC073333.1 HYCC1 ENSG00000196295 NT5C3A EGFR-AS1 RFC2 ENSG00000279005 ABCB1 CDK14 AC002456.1 FAM185A AC105052.5 ENSG00000289956 ENSG00000242154 DNAJB9 THAP5 IMMP2L RNA5SP237 LINC01022 MIR5707 CLN8 KBTBD11-OT1
PSD3 TRIM35 PTK2B CYP7A1 PDE7A ENSG00000272192 RDH10 MRPS28 YWHAZ ZNF706 LRP12 LINC02964 C8orf82 ENSG00000224092 MIR101-2 AL158147.1 CD274 NFIB AQP3 RUSC2 AL513165.1 ENSG00000225551 MIRLET7A1HG ENSG00000158169 HSD17B3-AS1
MIR6854 LRRC37A5P RNF183 ORM1 ORM2 DENND1A AL356309.1 ST6GALNAC6 GPR107 ENSG00000289226 FUBP3 FIBCD1 QSOX2 EGFL7 EXD3 NOXA1 CD99 ASB9 RPS6KA3 CLCN5 PIN4 TIMM8A CLDN2 TRPC5 RTL4
TMEM255A RBMX2 DUSP9 BCAP31 NLGN4Y ENSG00000225880 LINC01128 ENSG00000230021 MXRA8 NPHP4 ENSG00000238290 ENSG00000289914 AL928921.1 LINC02766 ENSG00000227959 RCC2-AS1 KLHDC7A AL139254.3 TCEA3 PITHD1 ELOA-AS1 LYPLA2 RCC1 RAB42 AL360012.1
RNU11 ENSG00000215900 TINAGL1 ENSG00000229167 MNMIP1 INPP5B NDUFS5 C1orf50-AS1 B4GALT2 CCDC24 RAD54L FAAH CYP4A11 STIL TTC39A TXNDC12 ENSG00000237352 AK4 GNG5 SPATA1 LRRC8D CNN3 DPYD TMEM167B TMEM167B-DT
AHCYL1 RLIMP2 PHTF1 RNA5SP55 RNVU1-6 ENSG00000233396 AC239799.2 PRUNE1 PSMB4 ENSG00000238279 PKLR PFDN2 NIT1 CFAP126 ENSG00000288670 AL592295.4 AL592295.5 NOS1AP ENSG00000259788 RPL34P1 LINC00970 SUCO ZBTB37 GAS5 IVNS1ABP
AC104461.1 INAVA AL691482.3 BTG2 BTG2-DT AL512306.3 EIF2D FCMR RAB3GAP2 TMEM63A CTSBP1 FH RN7SL148P AKR1C3 AKR1C4 ENSG00000230121 PHYH FAM107B SKIDA1 AL358780.1 SPTLC1P1 TMEM72-AS1 AL353801.3 ZNF22-AS1 ZNF22
ENSG00000221184 UNC5B CYP2C8 GOT1-DT NOLC1 ENSG00000166272 CYP17A1 AL139120.1 NHLRC2 DCLRE1A LOC101927692 PNLIPRP1 SFXN4 BNIP3 RPL26P30 TRIM6 TRIM6-TRIM34 DENND2B TMEM41B ENSG00000254554 ENSG00000254957 ENSG00000255400 CYP2R1 SAA4 WT1-AS
WT1 ENSG00000278822 PSMC3 GLYATL1 MS4A10 AP001458.1 SLC22A10 ZFTA CCDC88B SAC3D1 PC POLD4 ANO1 FAM86C1P ENSG00000291186 AP003119.3 PRCP DDIAS HIKESHI CEP57 TMEM123 ATM SIK3 AP000936.1 NHERF4

Transcription factor: HNF4A (hepatocyte nuclear factor 4 alpha)
